Organism: Xenopus laevis
Source: Alliance of Genome Resources disease annotations
Evidence codes: IEA electronic annotation

Associated genes (1):
- ppcs.L (phosphopantothenoylcysteine synthetase L homeolog): implicated via orthology, IEA based on PPCS (Hsa)

Disease: dilated cardiomyopathy 2C
A dilated cardiomyopathy that is characterized by dilated cardiomyopathy of variable severity, with age of onset ranging from 2 to 20 years and that has material basis in homozygous or compound heterozygous mutation in the PPCS gene on chromosome 1p34.
Identifier: DOID:0081159
Synonyms: CMD2C; PPCS-RELATED CONDITION
Parent terms: is a autosomal recessive disease; is a dilated cardiomyopathy
